Organism: Homo sapiens
Source: Probes & Drugs

Targets (11):
- HDAC8 (histone deacetylase 8): biochemical pActivity 5.82
- HDAC11 (histone deacetylase 11): biochemical pActivity 5.82
- HDAC3 (histone deacetylase 3): biochemical pActivity 5.82
- HDAC7 (histone deacetylase 7): biochemical pActivity 5.82
- HDAC1 (histone deacetylase 1): biochemical pActivity 5.82
- HDAC6 (histone deacetylase 6): biochemical pActivity 5.82
- HDAC4 (histone deacetylase 4): biochemical pActivity 5.82
- HDAC9 (histone deacetylase 9): biochemical pActivity 5.82
- HDAC5 (histone deacetylase 5): biochemical pActivity 5.82
- HDAC10 (histone deacetylase 10): biochemical pActivity 5.82
- HDAC2 (histone deacetylase 2): biochemical pActivity 5.82

Compound: PD182114
